GO term: 7-methylguanosine mRNA capping
Species: Dictyostelium discoideum
Database: Gene Ontology annotations
Description: The sequence of enzymatic reactions by which the mRNA 5' cap structure, an inverted 7-methylguanosine linked via a 5'-5' triphosphate bridge (m7G(5')ppp(5')X) to the first transcribed residue, is added to a nascent transcript. Additional methylation can occur on the ribose sugars of the first and second nucleotides adjacent to the m7G nRNA cap. These methylations are often referred to as N6,2'-O-dimethyladenosine (m6,2A) and N6,2'-O-dimethylguanosine (m6,2G), respectively.
Identifier: GO:0006370
Synonyms: 5' mRNA capping; 5'-end mRNA processing; mRNA capping
Parent terms: is a mRNA processing; is a 7-methylguanosine RNA capping
Aspect: biological process
Evidence codes: IBA biological aspect of ancestor; IEA electronic annotation; ISS sequence or structural similarity

Genes annotated directly (4):
- DDB_G0278479 (hypothetical protein): involved in, IEA; IBA
- DDB_G0279593 (D111/G-patch domain-containing protein): involved in, ISS; IBA; IEA
- DDB_G0288673 (hypothetical protein): involved in, IBA; IEA
- DDB_G0289199 (hypothetical protein): involved in, IEA; IBA
